Organism: Candida dubliniensis CD36
Source: Gene Ontology annotations
Aspect: cellular component
Evidence codes: IEA electronic annotation

Genes annotated directly: located in, IEA (14):
AUT7 CD36_06420 CD36_08280 CD36_43770 CD36_50910 CD36_73550 ENA2 HGT7 ISC1 PHO84 PPZ1 SEC61 TPK2 YCF1

Further genes annotated to more specific terms (13):
- AMS1 (alpha-mannosidase)
- APE2 (metallo-aminopeptidase)
- ATG1 (serine/threonine protein kinase)
- ATG9 (autophagy protein)
- CD36_04880 (amino acid transporter)
- CD36_31570 (TOR complex subunit)
- CD36_64604 (aspartate/glutamate transporter)
- CD36_80160 (uncharacterized protein)
- HSE1 (ESCRT-0 subunit protein)
- IML1 (Iml1p)
- LKH1 (bifunctional aminopeptidase/epoxide hydrolase)
- PTC6 (type 2C protein phosphatase)
- VPS27 (ESCRT-0 subunit protein)

GO term: fungal-type vacuole
A vacuole that has both lytic and storage functions. The fungal vacuole is a large, membrane-bounded organelle that functions as a reservoir for the storage of small molecules (including polyphosphate, amino acids, several divalent cations (e.g. calcium), other ions, and other small molecules) as well as being the primary compartment for degradation. It is an acidic compartment, containing an ensemble of acid hydrolases. At least in S. cerevisiae, there are indications that the morphology of the vacuole is variable and correlated with the cell cycle, with logarithmically growing cells having a multilobed, reticulated vacuole, while stationary phase cells contain a single large structure.
Identifier: GO:0000324
Synonyms: vacuole, cell cycle-correlated morphology
Parent terms: is a storage vacuole; is a lytic vacuole
Child terms with annotated genes: fungal-type vacuole lumen (3); fungal-type vacuole membrane (10)
